microRNA set: NSUN2
Species: Homo sapiens
Database: miEAA, miRTarBase mature

microRNAs (8):
hsa-let-7b-5p, hsa-miR-124-3p, hsa-miR-125b-5p, hsa-miR-1260b, hsa-miR-149-5p, hsa-miR-16-5p, hsa-miR-193b-3p, hsa-miR-21-5p
